Gene set: TG(18:0/18:1(9Z)/20:1(11Z))[iso6]
Species: Homo sapiens
Database: Harmonizome dataset HMDB Metabolites of Enzymes
Link: http://www.hmdb.ca/metabolites/HMDB05404
Set type: metabolite
Association: protein-metabolite associations by manual literature curation
Measurement: association by literature curation

Genes (30):
- GPAT3 (glycerol-3-phosphate acyltransferase 3)
- DGAT1 (diacylglycerol O-acyltransferase 1)
- PNPLA3 (patatin like domain 3, 1-acylglycerol-3-phosphate O-acyltransferase)
- MGLL (monoglyceride lipase)
- APOC2 (apolipoprotein C2)
- CES1 (carboxylesterase 1)
- DGAT2 (diacylglycerol O-acyltransferase 2)
- CPT2 (carnitine palmitoyltransferase 2)
- CEL (carboxyl ester lipase)
- LIPE (lipase E, hormone sensitive type)
- LIPA (lipase A, lysosomal acid type)
- LIPC (lipase C, hepatic type)
- PLIN4 (perilipin 4)
- CPT1B (carnitine palmitoyltransferase 1B)
- MOGAT1 (monoacylglycerol O-acyltransferase 1)
- CPT1A (carnitine palmitoyltransferase 1A)
- MOGAT3 (monoacylglycerol O-acyltransferase 3)
- PNPLA4 (patatin like domain 4, phospholipase and triacylglycerol lipase)
- PNLIPRP3 (pancreatic lipase related protein 3)
- LPL (lipoprotein lipase)
- LIPG (lipase G, endothelial type)
- PNLIPRP2 (pancreatic lipase related protein 2 (gene/pseudogene))
- PNPLA2 (patatin like domain 2, triacylglycerol lipase)
- PLB1 (phospholipase B1)
- PNLIP (pancreatic lipase)
- MOGAT2 (monoacylglycerol O-acyltransferase 2)
- MTTP (microsomal triglyceride transfer protein)
- LIPF (lipase F, gastric type)
- P4HB (prolyl 4-hydroxylase subunit beta)
- PNLIPRP1 (pancreatic lipase related protein 1)
